Organism: Homo sapiens
Source: Enrichr library IDG Drug Targets 2022
Set type: protein targets of a drug or compound
Resource: https://drugcentral.org/

Genes (21):
ACHE, ADRA1A, ADRA1D, AOX1, APP, BCHE, CHAT, CHRM1, CHRM2, CHRM3, CHRM4, CHRM5, CHRNE, CYP2D6, GRIN1, GRIN2A, GRIN2B, HNMT, MAOA, SLC22A1, SLC6A2

Gene list: Tacrine
